Organism: Homo sapiens
Source: Harmonizome dataset GO Biological Process Annotations 2025
Set type: biological process
Association: gene-biological process associations from curated gene annotations
Measurement: association by literature curation

Genes (19):
QDPR, GBA1, SPTLC2, SPTLC1, ACER3, SPTLC3, ASAH1, GCH1, SPTSSB, AGK, SPHK1, SPTSSA, TACR1, ASAH2, SPHK2, DHFR, ACER2, ACER1, ABCA2

Set: diol biosynthetic process
The chemical reactions and pathways resulting in the formation of a diol, any alcohol containing two hydroxyl groups attached to saturated carbon atoms. (Gene Ontology, GO_0034312)
Link: http://amigo.geneontology.org/amigo/term/GO:0034312
